Organism: Homo sapiens
Source: Probes & Drugs

Targets (4):
- TRPC3 (transient receptor potential cation channel subfamily C member 3): cellular pActivity 5.36
- TRPC1 (transient receptor potential cation channel subfamily C member 1): cellular pActivity 5.36
- ORAI1 (ORAI calcium release-activated calcium modulator 1): cellular pActivity 5.36
- STIM1 (stromal interaction molecule 1): cellular pActivity 5.36

Compound: SOCE inhibitor 1
